GO term: collagen type VIII trimer
Species: Macaca mulatta
Database: Gene Ontology annotations
Description: A collagen heterotrimer containing type VIII alpha chains; [alpha1(VIII)2]alpha2(VIII) and alpha1(VIII)[alpha2(VIII)]2 trimers have been observed; type VIII collagen triple helices associate to form regular hexagonal nets.
Identifier: GO:0005591
Parent terms: is a network-forming collagen trimer; part of hexagonal collagen network
Aspect: cellular component
Evidence codes: IEA electronic annotation

Genes annotated directly (1):
- COL8A1 (collagen type VIII alpha 1 chain): part of, IEA
